Non-myelinating stem cell, Brain
Mus musculus, CellMarker 2.0

Papers: Transcriptional profiling of mouse peripheral nerves to the single-cell level to build a sciatic nerve ATlas (SNAT). eLife 2021 (PMID 33890853)
Tissue: Brain
Condition: normal

Marker genes (2):
- Ngfr (nerve growth factor receptor (TNFR superfamily, member 16)): experiment (PMID 33890853)
- Ncam1 (neural cell adhesion molecule 1): experiment (PMID 33890853)
